STXBP4 (Homo sapiens): relations recorded in MSigDB transcription factor motif sets

STXBP4 has its expression controlled by LEF1; RXRB.